GO term: L-serine O-succinyltransferase activity
Species: Schizosaccharomyces pombe
Database: Gene Ontology annotations
Description: Catalysis of the reaction: L-serine + succinyl-CoA = CoA + O-succinyl-L-serine.
Identifier: GO:0160210
Parent terms: is a O-succinyltransferase activity
Aspect: molecular function
Evidence codes: IDA direct assay; IEA electronic annotation; IMP mutant phenotype

Genes annotated directly (1):
- cys2 (homoserine O-acetyltransferase): enables, IMP (part of L-cysteine biosynthetic process) PMID:27558664; IDA PMID:28581482; IEA
